Relations of Homo sapiens ZC3H14 in MSigDB transcription factor motif sets, through Pathway Commons

ZC3H14 has its expression controlled by FOXJ2; NRF1; POU2F1; VDR.